ANO1 (Homo sapiens): relations recorded in curated interaction databases

ANO1 interacts with CFTR (IntAct) [PMID 22178883]; DVL2 (BioGRID) [PMID 34299191]; EWSR1 (BioGRID) [PMID 24999758]; H2BC9 (IntAct/BioGRID) [PMID 30021884]; LGALS3 (BioGRID) [PMID 33961781]; TRIM21 (BioGRID) [PMID 33957127]; TRIM23 (BioGRID) [PMID 33957127]; WDR59 (BioGRID) [PMID 33961781].